# Deviation of the 5th toe

Organism: Homo sapiens
Source: Human Phenotype Ontology gene annotations

Genes with this phenotype in their diseases (2):
- PPP1R15B (protein phosphatase 1 regulatory subunit 15B): Primary microcephaly-mild intellectual disability-young-onset diabetes syndrome (ORPHA:391408, occasional)
- TRMT10A (tRNA methyltransferase 10A): Primary microcephaly-mild intellectual disability-young-onset diabetes syndrome (ORPHA:391408, occasional)

Further genes annotated to more specific terms (19):
- RNF6 (ring finger protein 6)
- TGFBR2 (transforming growth factor beta receptor 2)
- FAAP100 (FA core complex associated protein 100)
- KCNJ2 (potassium inwardly rectifying channel subfamily J member 2)
- RAB3GAP2 (RAB3 GTPase activating non-catalytic protein subunit 2)
- HOXA13 (homeobox A13)
- PIGH (phosphatidylinositol glycan anchor biosynthesis class H)
- ERBB2 (erb-b2 receptor tyrosine kinase 2)
- DLEC1 (DLEC1 cilia and flagella associated protein)
- RPL17 (ribosomal protein L17)
- CHSY1 (chondroitin sulfate synthase 1)
- WWOX (WW domain containing oxidoreductase)
- FAM177A1 (family with sequence similarity 177 member A1)
- HEPHL1 (hephaestin like 1)
- KCNJ5 (potassium inwardly rectifying channel subfamily J member 5)
- FRA10AC1 (FRA10A associated CGG repeat 1)
- CKAP2L (cytoskeleton associated protein 2L)
- ALG3 (ALG3 alpha-1,3- mannosyltransferase)
- SALL1 (spalt like transcription factor 1)

Identifier: HP:0010344
Synonyms: Displacement of the 5th toe; Displacement of the little toe; Displacement of the pinkie toe; Displacement of the pinky toe
Parent terms: is a Abnormal fifth toe morphology; is a Deviation of toes
Child terms with annotated genes: Clinodactyly of the 5th toe (17); Tibial deviation of the 5th toe (2)
